Disease: Rectovaginal Fistula
Species: Homo sapiens
Database: Rat Genome Database disease ontology annotations
Description: An abnormal anatomical passage between the RECTUM and the VAGINA.
Identifier: DOID:9000101
Synonyms: Rectovaginal Fistulas
Parent terms: is a anal fistula; is a Vaginal Fistula
Evidence codes: IAGP association of genotype and phenotype

Genes annotated directly (2):
- SALL1 (spalt like transcription factor 1): IAGP from ClinVar PMID:10533063
- ALX4 (ALX homeobox 4): IAGP from ClinVar PMID:19692347
